GO term: regulation of leukocyte activation
Species: Rattus norvegicus
Database: Gene Ontology annotations
Description: Any process that modulates the frequency, rate, or extent of leukocyte activation.
Identifier: GO:0002694
Synonyms: regulation of immune cell activation; regulation of leucocyte activation
Parent terms: is a regulation of immune system process; is a regulation of cell activation
Regulates: regulates leukocyte activation
Child terms with annotated genes: negative regulation of leukocyte activation (217); positive regulation of leukocyte activation (349); regulation of myeloid dendritic cell activation (7); regulation of mast cell activation (25); regulation of macrophage activation (65); regulation of lymphocyte activation (507); regulation of neutrophil activation (9); regulation of eosinophil activation (1)
Aspect: biological process
Further genes annotated only to more specific terms: 586
Evidence codes: IEA electronic annotation

Genes annotated directly (2):
- Hsph1 (heat shock protein family H (Hsp110) member 1): involved in, IEA
- Hspa4 (heat shock protein family A (Hsp70) member 4): involved in, IEA
